Set: TG(20:4(5Z,8Z,11Z,14Z)/22:6(4Z,7Z,10Z,13Z,16Z,19Z)/20:4(8Z,11Z,14Z,17Z))
Species: Homo sapiens
Database: Harmonizome dataset HMDB Metabolites of Enzymes
Link: http://www.hmdb.ca/metabolites/HMDB54326
Set type: metabolite
Association: protein-metabolite associations by manual literature curation
Measurement: association by literature curation

Genes (34):
- APOA1 (apolipoprotein A1)
- APOA4 (apolipoprotein A4)
- APOA5 (apolipoprotein A5)
- APOB (apolipoprotein B)
- APOC3 (apolipoprotein C3)
- APOE (apolipoprotein E)
- CD36 (CD36 molecule (CD36 blood group))
- CEL (carboxyl ester lipase)
- CES1 (carboxylesterase 1)
- CETP (cholesteryl ester transfer protein)
- CPT1A (carnitine palmitoyltransferase 1A)
- CPT1B (carnitine palmitoyltransferase 1B)
- CPT2 (carnitine palmitoyltransferase 2)
- DGAT1 (diacylglycerol O-acyltransferase 1)
- DGAT2 (diacylglycerol O-acyltransferase 2)
- LIPA (lipase A, lysosomal acid type)
- LIPC (lipase C, hepatic type)
- LIPE (lipase E, hormone sensitive type)
- LIPF (lipase F, gastric type)
- LIPG (lipase G, endothelial type)
- LPL (lipoprotein lipase)
- MGLL (monoglyceride lipase)
- MOGAT1 (monoacylglycerol O-acyltransferase 1)
- MOGAT2 (monoacylglycerol O-acyltransferase 2)
- MOGAT3 (monoacylglycerol O-acyltransferase 3)
- MTTP (microsomal triglyceride transfer protein)
- P4HB (prolyl 4-hydroxylase subunit beta)
- PLB1 (phospholipase B1)
- PNLIP (pancreatic lipase)
- PNLIPRP1 (pancreatic lipase related protein 1)
- PNLIPRP2 (pancreatic lipase related protein 2 (gene/pseudogene))
- PNPLA3 (patatin like domain 3, 1-acylglycerol-3-phosphate O-acyltransferase)
- PNPLA4 (patatin like domain 4, phospholipase and triacylglycerol lipase)
- SLC27A1 (solute carrier family 27 member 1)
